Gene set: PMC7592539-12885 2020 7456 MOESM4 ESM.xlsx-Sup TableS3 LMS Del Genes Conf-10Q22 1 TP63
Species: Homo sapiens
Database: Enrichr library Rummagene transcription factors
Study: PMC7592539
Set type: gene sets mined from supplementary tables of open-access papers
Resource: https://rummagene.com/

Genes (657):
DHX32, HNRNPH3, ELOVL3, PAX2, SFTPA1, TMEM26, RBM20, ADK, ANKRD2, PRKCQ, TMEM273, ASAH2, VSTM4, COL17A1, EPC1, SHLD2, CALY, TSPAN14, HNRNPF, PITX3, DENND10, CYP26A1, RRP12, FFAR4, RTKN2,
UPF2, NRBF2, LRIT2, SEPHS1, CWF19L1, SEC61A2, OPN4, CDHR1, ANK3, PLAC9, BNIP3, SFXN3, PNLIP, ZWINT, OTUD1, ARL3, PTER, NPS, ANXA8L1, MICU1, HOGA1, DNMBP, BICC1, FAM171A1, SEC23IP,
STN1, TMEM236, KIF5B, CRTAC1, LIPN, MINDY3, THNSL1, MTPAP, MKX, FAM241B, FAM25C, AIFM2, CXCL12, ZDHHC6, FAM25G, FRG2B, HECTD2, LCOR, FBXW4, EIF5AL1, PIK3AP1, JAKMIP3, CFAP58, TCF7L2, BTRC,
MLLT10, DENND10P1, CTBP2, ST8SIA6, WASHC2A, PPIF, INPP5F, ACBD5, SH3PXD2A, LRRC27, SCART1, LIPM, LBX1, CUTC, CACUL1, KIF20B, ALDH18A1, HMX2, TNKS2, ZCCHC24, CACNB2, NDUFB8, CCDC3, WAC, MALRD1,
CSTF2T, POFUT4, OAT, BLOC1S2, DUSP5, CLRN3, TRDMT1, STOX1, USP6NL, HTRA1, RASGEF1A, NMT2, NKX2-3, RGS10, RPP38, ZNF32, SVIL, ZNF503, RAB18, KCNIP2, PARG, CCNJ, CALHM3, NRP1, ALOX5,
TAF3, TCTN3, ARHGAP22, ANTXRL, ANAPC16, GPAM, INPP5A, SLIT1, DRGX, ATRNL1, SFTPA2, PWWP2B, UBE2D1, ZSWIM8, HMX3, CELF2, REEP3, ABRAXAS2, SAR1A, ATOH7, ZMIZ1, HPS1, GHITM, PGAM4, BTAF1,
CPN1, DPYSL4, MCM10, LYZL1, DNA2, PPA1, COL13A1, WNT8B, TIMM23B, PFKFB3, CALHM2, SORCS3, DOCK1, ENTPD1, MSS51, ABLIM1, RBM17, NPY4R, ARL5B, SKIDA1, WBP1L, FBH1, CUL2, MMS19, IFIT1,
COMMD3-BMI1, FRAT1, CDNF, PSAP, NKX6-2, XPNPEP1, CCDC7, TLL2, ZNF248, ZNF488, RNLS, CPXM2, PLCE1, FRG2, LIPA, PDCD11, MMP21, USP54, SLC18A2, LHPP, VAX1, HABP2, MAP3K8, IL15RA, ADAM8,
CYP2C9, IFIT1B, WAPL, FAM170B, AVPI1, PCGF5, TRIM8, APBB1IP, SAMD8, UBTD1, FGFR2, FRAT2, CHST15, NUTM2B, CUZD1, MASTL, HSPA14, SCD, NFKB2, DNTT, PTPRE, FGFBP3, IKZF5, ENO4, EXOSC1,
CNNM1, IPMK, KIN, CTNNA3, TECTB, FRMPD2B, LIPF, BLNK, VDAC2, ARMC3, FAM53B, CYP17A1, NUTM2D, CH25H, NUDT5, SLC35G1, PHYHIPL, PDZD7, SEC31B, NOC3L, NDST2, PARD3, SFTPD, PSTK, SFR1,
CPEB3, GSTO1, MBL2, DLG5, C1QL3, INA, FAS, RPE, SUV39H2, TLX1, ADGRA1, KCNMA1, MSRB2, WDFY4, OPALIN, PGAM1, BORCS7, CFAP46, ZFYVE27, GPR15LG, TDRD1, GRK5, MCU, PTF1A, DNAJC12,
PALD1, NODAL, KIFBP, DPCD, ATP5F1C, HERC4, EIF5A, SLC68A1, BUB3, TRUB1, GSTO2, TCERG1L, ZDHHC16, SEC24C, A1CF, MRC1, ANKRD22, PDSS1, GAD2, ZNF239, NUDT13, ARID5B, OR13A1, BAMBI, SMC3,
ABCC2, NANOS1, FUOM, SMNDC1, HSPA12A, EMX2, TMEM254, UNC5B, TFAM, OLAH, FAM25A, ANKRD26, CYP2E1, MEIG1, MAT1A, NT5C2, GLUD2, PCBD1, PDLIM1, NHLRC2, LYZL2, ACADSB, CUEDC2, CHAT, FANK1,
MINPP1, FAM107B, CAMK1D, LRRC18, DMBT1, PTEN, CDH23, SIRT1, EBF3, FAM149B1, ARHGAP12, DNAJC9, UROS, ITPRIP, ZFAND4, PNLIPRP1, RASSF4, MYOZ1, UCMA, BMS1, ERCC6, SLF2, KNDC1, NRAP, DYDC2,
R3HCC1L, CREM, PAOX, OGA, BEND7, PTPN20, PNLIPRP2, MRLN, COX15, PRF1, SFXN4, NPY4R2, HACD1, RET, SORCS1, MSMB, PTCHD3, PLA2G12B, RUFY2, SYT15, DDX50, BMPR1A, HPSE2, ACTR1A, LRRTM3,
SPRN, FRG2C, OIT3, HK1, PIP4K2A, ITIH2, SGMS1, NSUN6, HIF1AN, MRPL43, TIAL1, DHTKD1, SLK, ANXA7, BBIP1, PRKG1, ODAD2, GATA3, NPFFR1, SLC16A9, FRMPD2, PPRC1, FBXL15, MORN4, LDB3,
RBP4, SFXN2, GOT1, CCDC6, FAM24B, MPP7, ECD, SPOCK2, NUTM2F, NUTM2A, AP3M1, RGR, PRDX3, FRA10AC1, SLC25A16, CHST3, SGPL1, GJD4, SYNPO2L, MCMBP, GRID1, AGAP1, LRRC20, PPP2R2D, GOLGA7B,
ERLIN1, EGR2, ANKRD16, PDZD8, ECHDC3, PRPF18, RAB11FIP2, ZNF518A, LRMDA, IDE, IFIT2, ZNF22, PDCD4, PRXL2A, EDRF1, HKDC1, KIAA1217, ANXA11, RPEL1, ADAMTS14, DNAJC1, ATAD1, ASCC1, ADRA2A, RPP30,
PHYH, SFMBT2, ATP5MK, NOLC1, SYCE1, NUTM2G, OGDHL, BMI1, SUFU, NSMCE4A, MTG1, ARMH3, TMEM72, SORBS1, PRAP1, SH2D4B, CEP55, VPS26A, HPS6, SEMA4G, ARHGAP19, NUTM2E, INSYN2A, PYROXD2, CFAP43,
SHOC2, LGI1, GFRA1, EXOC6, MARVELD1, SYT15B, P4HA1, EIF3A, HELLS, ADRB1, EIF4EBP2, EEF1AKMT2, ZNF438, SUPV3L1, TUBGCP2, CHUK, JCAD, SLC16A12, ACSL5, ATE1, DCLRE1A, PLEKHS1, NEUROG3, CCDC186, LZTS2,
LIPK, PSD, SRGN, PBLD, GPR158, POLL, TET1, MXI1, ADAM12, SNCG, YME1L1, LOXL4, CFAP70, CALHM1, POLR3A, PPP3CB, WDR11, GBF1, FRMD4A, ITIH5, ENKUR, STAMBPL1, PANK1, MKI67, ENTPD7,
GPRIN2, PDE6C, DDIT4, SPAG6, CHCHD1, TACC2, BTBD16, DCLRE1C, RBP3, CNNM2, JMJD1C, FGF8, TBC1D12, UTF1, ZEB1, PKD2L1, ACTA2, HHEX, ANXA8, MYPN, ITGA8, TACR2, SLC18A3, TYSND1, VIM,
FZD8, NEBL, MYOF, HTR7, PRLHR, VCL, IFIT3, PCDH15, OPTN, CYP2C19, LDB1, PROSER2, ARHGAP21, MMRN2, CSGALNACT2, SFRP5, MGMT, RHOBTB1, LRIT1, FHIP2A, PAPSS2, NKX1-2, NEURL1, GDF2, ZRANB1,
MAPK8, ZNF25, FAM204A, BCCIP, VSIR, IL2RA, PPP1R3C, CCDC172, ABI1, CCNY, TSPAN15, TM9SF3, NCOA4, TBATA, KCNK18, CYP26C1, SLC39A12, MACROH2A2, CCSER2, BAG3, DDX21, AS3MT, PLPP4, KAZALD1, CDC123,
FAM24A, MRPS16, WASHC2C, KAT6B, DNAJB12, ZNF511, PLXDC2, GPR26, AFAP1L2, ADO, FAM13C, DKK1, ACBD7, MYO3A, PLEKHA1, ZNF365, ANKRD1, STAM, KIF11, SHTN1, DEPP1, CDK1, SLC25A28, SLC29A3, NRG3,
VWA2, ECHS1, TAF5, GLUD1, ITGB1, VTI1A, NPM3, ADD3, FXYD4, TEX36, GLRX3, STK32C, CUBN, PLAU, TIMM23, DYDC1, RSU1, CC2D2B, DUSP29, COMMD3, GDF10, CABCOCO1, COMTD1, CAMK2G, CCAR1,
PCGF6, FOXI2, CASP7, PI4K2A, CYP2C18, CISD1, RPS24
